Organism: Homo sapiens
Source: Enrichr library Rummagene transcription factors
Set type: gene sets mined from supplementary tables of open-access papers
Resource: https://rummagene.com/

Genes (29):
B3GALT6 EFNA3 GALNT15 HAPLN2 KCNJ6 KIF11 MAP7D3 MCEE METTL26 MROH9 MSR1 NPHS1 PLD4 POLD4 PPP1R3B PRDM16 RUNX1 SET SETSIP SLC39A4 SLC7A14 SPATC1 SYT12 TAF5L TLR5
UBE2E2 UGCG VPS37D XRCC3

Gene list: PMC10290283-biol-2022-0622-sm3.pdf-92-ZNF625 ZNF625
Study: PMC10290283
